Experiment (factor, cell type, genome): ZNF384 ESE14 MM9
Species: Mus musculus (genes given as human orthologs)
Database: ChEA3, ENCODE ChIP-seq library
Content: genes bound by the factor in one ENCODE ChIP-seq experiment

Putative targets (1695):
A4GALT, AAAS, AAMDC, AAR2, ABCC10, ABCE1, ABCG2, ABI1, ABRAXAS2, ABTB3, ACAD11, ACAT1, ACER2, ACOT9, ACP6, ACSBG2, ACSL3, ACSL4, ACTB, ACTL6A, ACTR8, ACYP1, ADAM17, ADAM22, ADAM9,
ADAMTS10, ADAMTS2, ADAMTS6, ADAMTS7, ADAMTS8, ADAT1, ADCY7, ADGRB1, ADGRL1, ADHFE1, ADO, ADRA1A, ADRA1D, ADTRP, AEN, AFG1L, AGA, AGPAT3, AHR, AHSA2P, AIFM1, AIM2, AK3, AK4, AKAP12,
AKIRIN2, AKT2, ALDOA, ALG6, ALKBH4, AMBRA1, AMIGO1, AMMECR1, AMZ2, ANAPC1, ANAPC10, ANAPC5, ANGEL1, ANKRD40, ANKRD54, ANTXR1, ANXA7, ANXA9, AP1G1, AP1M1, AP1S2, AP4E1, APLNR, APOC1, APOF,
APOM, APOO, APPL1, AQP8, ARF5, ARHGAP18, ARID3C, ARL15, ARL2BP, ARL5A, ARL6IP5, ARNT2, ARPC3, ARRB2, ARSG, ASCL4, ASH2L, ASL, ASXL1, ATAD2, ATAD3A, ATCAY, ATF7IP, ATG14, ATG16L1,
ATG2A, ATL3, ATOH1, ATP13A1, ATP1A1, ATP1B2, ATP5F1A, ATP5MC1, ATP5MC2, ATP5MC3, ATP6V0A1, ATP6V0B, ATP6V1A, ATP6V1E1, ATP6V1G1, ATP7A, ATP8B3, ATRIP, ATXN1L, ATXN2, ATXN2L, ATXN3, AUH, AUTS2, AVL9,
AZI2, AZIN2, B3GALT6, B3GNT2, B3GNT5, B3GNT7, BARD1, BARHL1, BCAS2, BCHE, BCL11B, BCL2, BCL6, BDP1, BLCAP, BLMH, BLZF1, BMAL1, BNIP3L, BOLA2, BRAT1, BRCA1, BRIP1, BTAF1, BTBD10,
BTD, BTLA, C12orf57, C2CD5, CAAP1, CABYR, CACNA1A, CADPS, CAGE1, CALM2, CAMK1G, CAPNS1, CARHSP1, CARMIL1, CARMIL3, CASK, CASP8, CASP8AP2, CASS4, CAT, CATSPER2, CBFB, CBR1, CBX6, CC2D2A,
CCAR1, CCDC112, CCDC116, CCDC122, CCDC14, CCDC141, CCDC146, CCDC160, CCDC163, CCDC174, CCDC22, CCDC34, CCDC77, CCDC92, CCDC93, CCN1, CCN2, CCNK, CCR4, CCSER2, CCT6A, CCT8, CD244, CD2AP, CD52,
CDC123, CDC25A, CDC42SE2, CDC6, CDC73, CDCA5, CDH13, CDH3, CDK11B, CDK17, CDK5RAP3, CDKAL1, CDKL5, CDKN1B, CDKN2A, CDYL2, CELF4, CELF5, CENPK, CENPO, CENPP, CEP164, CEP250, CEP57, CEP72,
CEP83, CFAP43, CFAP53, CFI, CFLAR, CGNL1, CHADL, CHCHD1, CHD2, CHD3, CHEK1, CHFR, CHL1, CHN1, CHP1, CHRAC1, CHST7, CHSY1, CHTOP, CIAO2A, CIB1, CIRBP, CISD2, CISD3, CITED4,
CIZ1, CKAP2, CKLF, CKMT1A, CLASP1, CLCF1, CLCN5, CLIP1, CLK3, CLMN, CLSPN, CLTA, CLTB, CLTC, CNBD2, CNOT10, CNOT3, CNPPD1, CNPY3, CNPY4, CNTN1, COL11A1, COMMD10, COMMD7, COMMD8,
COMTD1, COPB1, COPG1, COPG2, COPRS, COPS5, COPS7B, COPS8, COPZ2, COQ4, COQ5, CPE, CPEB2, CPEB3, CPNE1, CPNE8, CPSF6, CPT1C, CRADD, CRB3, CREB3, CREBBP, CREBL2, CRELD1, CRISP2,
CRNKL1, CROCC, CRY1, CRYL1, CRYZ, CSGALNACT2, CSNK1A1, CSNK1G3, CSRNP1, CSTF3, CTBP2, CTIF, CTNNA3, CTNND1, CTSC, CTSL, CWC15, CXXC1, CXXC4, CYB5R1, CYP39A1, CYP51A1, CYTH4, DAPK1, DBI,
DBN1, DBP, DCAF17, DCAKD, DCK, DCLK2, DCLRE1A, DDB2, DDX19A, DDX19B, DDX20, DDX47, DDX5, DDX56, DDX59, DENND4C, DHCR7, DHODH, DHPS, DHRS1, DHRS3, DHX38, DHX58, DHX8, DLAT,
DLEU2, DLEU7, DLG1, DMRTB1, DMXL1, DNAI3, DNAJB9, DNAJC13, DNAJC6, DNAJC8, DNALI1, DNTTIP2, DOCK4, DOK5, DOP1B, DPCD, DPEP3, DPH3, DPY19L2, DPYSL2, DPYSL3, DRC2, DRC4, DRC9, DSC2,
DSTN, DTWD2, DUS3L, DUSP13B, DUSP23, DYNC2I2, DYNLL1, DYRK1A, DZIP3, E2F1, E2F2, EAPP, EBF1, ECH1, ECT2, EDARADD, EEF1B2, EEF2K, EEFSEC, EFHC2, EFNA3, EGLN2, EGR4, EHBP1, EID1,
EID2, EIF3C, EIF3D, EIF3E, EIF3K, EIF3L, EIF4E, EIF4EBP1, EIF5A, EIPR1, ELAVL2, ELK3, ELL, ELMO2, ELP3, EMC10, EMP1, EN1, ENTPD1, EPDR1, EPHB3, EPHB6, ERBB3, ERBIN, ERCC4,
ERCC6L, ERCC6L2, ERH, ERLIN2, ESRP1, ESS2, ESX1, ESYT2, ETV1, ETV5, EVA1B, EVX1, EXD1, EXD2, EXT2, EXTL1, EYA3, FAM107B, FAM111A, FAM117A, FAM156A, FAM169A, FAM184B, FAM185A, FAM216A,
FAM222A, FAM53B, FAM76B, FAN1, FANCG, FARS2, FASTKD1, FASTKD4, FBLN1, FBN1, FBXO15, FBXO36, FBXO42, FBXO47, FBXO5, FBXW2, FBXW9, FCHSD2, FDPS, FEM1C, FES, FGF12, FGF13, FGFR1OP2, FGFR4,
FHIT, FHL1, FHL3, FIG4, FIGNL1, FIS1, FLT1, FMN1, FMNL3, FMR1, FMR1NB, FN1, FNBP1L, FNDC3B, FNIP1, FNTB, FOS, FOXC1, FOXD3, FOXO1, FOXR1, FRAT1, FRG1, FSBP, FUS,
FXN, FXR2, FZD10, FZD7, GAB2, GABPB1, GADD45G, GALNT1, GALR2, GAREM2, GARIN2, GARIN5A, GAS1, GAS2, GATA3, GATA6, GATC, GATM, GBA2, GBP3, GCC2, GCLC, GDI2, GDPGP1, GEMIN2,
GEMIN6, GFI1, GFOD2, GFRA2, GGA2, GGT5, GINS1, GINS4, GJA4, GLI1, GLI2, GLIPR1, GLO1, GLUD1, GM2A, GMCL1, GMFG, GNB2, GNG2, GNL3, GOLGA3, GOT1L1, GOT2, GPBAR1, GPC1,
GPC2, GPC6, GPN3, GPR19, GPR35, GPR68, GPR75, GPR85, GPX5, GRAMD1B, GRIK4, GRN, GSE1, GSR, GSTT2, GTF2A1, GTF2A1L, GTF2A2, GTF2H2, GTF2I, GTF2IRD1, GTF3A, GTPBP4, GYPC, H2BC4,
H3C3, HACD4, HACL1, HAUS5, HBP1, HCCS, HDHD5, HELZ2, HERC4, HES1, HEXIM2, HEY2, HIF1A, HINT2, HIVEP3, HLX, HMBS, HMG20B, HMGB1, HMGN3, HNRNPA1, HNRNPH1, HNRNPL, HNRNPU, HNRNPUL2,
HOXA11, HOXA11-AS, HOXA3, HOXC12, HOXC5, HOXD8, HPDL, HS3ST3A1, HSD17B12, HSD17B7, HSD3B7, HSP90AB1, HSPA13, HSPA4, HSPB1, HTR3A, ID3, IER3IP1, IFT172, IFT80, IGF1R, IGF2BP1, IGF2BP3, IGSF1, IGSF9B,
IKZF2, IL17RD, IL1RAP, IL34, IL3RA, IL7, ILF2, ILF3, IMMP2L, IMMT, IMPA2, ING3, ING4, INIP, INO80D, INSYN2B, INTS10, INTS13, INTS8, IPO11, IQCE, IRAK2, IRF2BP1, ISCU, ITGA6,
ITGB1, ITPKB, ITPR1, IVNS1ABP, IZUMO4, JADE2, JAG1, JAK3, JARID2, JPH3, KARS1, KAT14, KAT2A, KAT8, KBTBD7, KCNC3, KCNH1, KCNJ2, KCNK6, KCNQ1OT1, KCNT2, KCTD16, KDM3A, KDM3B, KDM4D,
KDM5A, KGD4, KIF13B, KIF2C, KIF4A, KIF5B, KLF10, KLF14, KLF6, KLF7, KLHDC10, KLHDC2, KLHL11, KMT2B, KMT5A, KNTC1, KPNA2, KRCC1, KRT222, KRT86, L3MBTL3, LACC1, LACTB2, LAMP2, LAMTOR3,
LARS1, LARS2, LAS1L, LEO1, LEPROTL1, LGALS4, LGI1, LHX4, LIPE, LMO4, LMTK2, LOXL1, LPAR4, LPIN2, LRATD1, LRCH2, LRIG1, LRIG2, LRP2BP, LRRC1, LRRC46, LRRC49, LRRC4C, LRRIQ1, LRRK1,
LRTM1, LSM10, LSM11, LTA, LTO1, LUC7L, LUC7L2, LURAP1, LURAP1L, LUZP1, LYNX1, LYPLAL1, LYRM4, LZTFL1, MACROH2A2, MAD2L1, MAD2L1BP, MAD2L2, MADD, MAGED1, MAGOHB, MAGT1, MAK16, MAP2K7, MAP3K3,
MAP6, MAP6D1, MAPK4, MAPK8IP3, MAPKBP1, MARCHF5, MARCHF7, MARCHF8, MAST1, MATK, MBNL2, MBTPS2, MCCC1, MCF2, MCM2, MCM3, MCM3AP, MCM6, MCM9, MCOLN3, MDC1, MDK, MED11, MED14, MED17,
MED18, MED6, MEG3, MELK, METTL14, METTL22, METTL27, METTL4, METTL8, MFAP3L, MID1, MIF4GD, MIGA2, MINDY2, MINDY3, MIOS, MIR142, MIR302A, MIR302B, MIR302C, MIR34A, MIR370, MIS18BP1, MITD1, MKKS,
MKLN1, MLLT1, MLXIP, MMAA, MMADHC, MNAT1, MND1, MNS1, MOB1B, MOB3A, MORF4L1, MORF4L2, MOSPD3, MOXD1, MPZL3, MREG, MRM2, MRPL10, MRPL14, MRPL17, MRPL28, MRPL30, MRPL32, MRPL48, MRPL52,
MRPL9, MSL1, MTHFS, MTIF2, MTIF3, MTMR4, MTMR7, MTSS1, MUS81, MXI1, MYADM, MYADML2, MYC, MYCL, MYCN, MYH11, MZF1, N4BP2, N4BP2L2, NAA10, NAA11, NAA20, NAA25, NAA50, NABP2,
NADSYN1, NAGK, NAPA, NARF, NAT10, NAT2, NAV3, NBN, NBR1, NCOA4, NCOA7, NCOR2, NDFIP2, NDUFA3, NDUFAB1, NDUFS1, NECAP1, NECTIN3, NEFM, NEK9, NEMP2, NETO1, NEU1, NEURL2, NEUROD2,
NF2, NFAT5, NFATC4, NFIB, NFXL1, NHLRC2, NHP2, NIFK, NIPBL, NIPSNAP2, NKRF, NLK, NME7, NNT, NOL7, NOL8, NONO, NOP58, NOP9, NOTCH4, NOVA1, NPHP1, NPLOC4, NPM1, NPR3,
NQO2, NR0B2, NR2F2, NR2F6, NRF1, NSMCE3, NUBP2, NUDT1, NUDT12, NUDT5, NUDT7, NUP205, NUP35, NUPR2, NVL, NXT2, OCEL1, OCIAD1, OCRL, OGT, OMA1, OMG, ONECUT2, OPRL1, ORC1,
ORC2, OTUD4, OTX2, OTX2-AS1, OXNAD1, OXSR1, PABPC4, PABPN1, PACSIN2, PAFAH1B2, PALM2AKAP2, PALMD, PALS2, PAN3, PANX2, PARL, PARP1, PATL1, PATZ1, PBRM1, PBX1, PCBD2, PCBP1, PCCB, PCDH17,
PCDHA12, PCDHB16, PCDHB18P, PCDHGA1, PCDHGA8, PCGF3, PCNX4, PCTP, PCYOX1L, PCYT1B, PDGFD, PDGFRL, PDIA3, PDIA6, PDK1, PDPN, PDXDC1, PEG10, PELI1, PET117, PEX19, PFAS, PFDN1, PFKL, PGAM1,
PGAP2, PGBD1, PGM2L1, PGM3, PGPEP1L, PGS1, PHC1, PHF12, PHF21A, PHF6, PHF8, PHGDH, PHIP, PICALM, PIF1, PIGC, PIGO, PIGP, PIGV, PIK3C3, PIK3CB, PIK3R6, PIPOX, PISD, PITPNC1,
PJA1, PKD1L3, PKNOX1, PLA2G6, PLBD2, PLCL2, PLCXD2, PLEKHA3, PLEKHA4, PLEKHA8, PLEKHG2, PLEKHM3, PLIN3, PLOD3, PLPBP, PLPP3, PLPP6, PLSCR3, PLXND1, PMAIP1, PMF1, PMM2, PNLDC1, PNPLA8, POC1A,
POLE2, POLE3, POLG2, POLI, POLL, POLQ, POLR2F, POLR2H, POLR2I, POLR3A, POLRMT, POM121, POP4, POPDC1, POU2F1, POU2F2, POU4F2, PPARD, PPARGC1B, PPCDC, PPFIA1, PPFIA3, PPFIBP2, PPIL2, PPM1K,
PPP1R15A, PPP1R16A, PPP1R8, PPP2R3C, PPP2R5B, PPP4R4, PPP6R2, PPWD1, PRCC, PRDM1, PRELID2, PRELID3A, PRKAB2, PRKAG1, PRKAR1A, PRKCZ, PRKRIP1, PROX1, PRP4K, PRPF19, PRPF3, PRPF31, PRPF38A, PRPF38B, PRPF39,
PRPSAP1, PRPSAP2, PRR12, PRR13, PRRC2A, PRRT4, PRSS44P, PRSS45P, PRSS8, PSENEN, PSMA1, PSMA2, PSMA3, PSMA4, PSMB6, PSMC6, PSMD12, PSMD14, PSMD3, PSMD7, PSPH, PTCH2, PTDSS2, PTP4A1, PTPMT1,
PTPN3, PTPRG, PTRH2, PTRHD1, PTTG1, PUM1, PUS1, PXT1, PYCARD, PYM1, QARS, QRICH1, QSOX2, QTRT2, RAB11B, RAB11FIP5, RAB22A, RAB3GAP2, RAB5B, RAB5C, RAB6A, RACK1, RAD51, RAD51AP1, RAD51AP2,
RAD51C, RAD9B, RADIL, RALBP1, RALGAPA2, RALGAPB, RALGPS1, RALY, RALYL, RANGAP1, RAPGEF6, RASD1, RBM12, RBM26, RBM38, RBM41, RBM45, RCAN2, RCC2, RCCD1, RDM1, RELL1, REPS1, REPS2, RERE,
RETREG2, REV3L, REXO2, REXO4, RFC2, RFT1, RFWD3, RFX3, RGMB, RGP1, RGS16, RHOBTB2, RHOBTB3, RHOT1, RIBC2, RIC8B, RILPL2, RIOK1, RIPK1, RLIM, RMND1, RMRP, RNF10, RNF103, RNF121,
RNF125, RNF13, RNF135, RNF141, RNF167, RNF17, RNF5, RNGTT, RNLS, RORA, RP9, RPA2, RPL10, RPL27, RPL35A, RPL37A, RPL38, RPL41, RPL5, RPL6, RPL7, RPLP0, RPLP2, RPP21, RPRD1A,
RPRD2, RPS10, RPS15A, RPS19BP1, RPS25, RPS26, RPS6KA1, RPS6KB1, RPS7, RPS8, RPTOR, RRM1, RRP8, RSBN1L, RSRC2, RTF2, RTN4, RUVBL1, RWDD2A, RXFP3, RXYLT1, S100PBP, SACS, SAE1, SAMD1,
SAMD9L, SAMHD1, SAP30, SAR1B, SARM1, SART3, SCAMP3, SCAPER, SCARA5, SCARNA2, SCFD1, SCG2, SCIN, SCMH1, SCN2B, SCN3A, SCN9A, SCPEP1, SCUBE3, SDF4, SEC14L1, SEC14L5, SEC24C, SEC62, SELENOS,
SEMA3G, SEMA6C, SENP6, SEPHS1, SERPINB9, SERPINH1, SERTAD1, SETD3, SETD7, SETX, SF3B2, SFPQ, SFR1, SFRP1, SFTPB, SGCE, SGIP1, SGK3, SGTA, SH2B3, SH3BGRL, SH3BP5L, SH3GLB2, SH3KBP1, SHLD2,
SHMT1, SHMT2, SHPRH, SHROOM3, SIAE, SIK2, SIRT6, SIX6, SKA1, SKIDA1, SLC16A1, SLC16A14, SLC16A4, SLC16A6, SLC18A3, SLC1A2, SLC20A2, SLC25A11, SLC25A14, SLC25A20, SLC25A27, SLC25A3, SLC25A35, SLC25A38, SLC26A3,
SLC2A3, SLC30A1, SLC30A2, SLC30A5, SLC31A2, SLC35A1, SLC35B1, SLC35B2, SLC35B4, SLC38A10, SLC38A2, SLC39A2, SLC39A9, SLC41A2, SLC5A6, SLC61A1, SLC68A1, SLC7A1, SLC7A11, SLC7A7, SLC9A1, SLC9A8, SLC9B1, SLFN5, SLITRK5,
SLU7, SLX1B, SLX4IP, SMAD7, SMC1B, SMC2, SMC3, SMC4, SMG7, SMIM13, SMIM8, SMPD1, SMPD3, SMPD5, SMYD3, SNAPIN, SNF8, SNHG12, SNHG5, SNIP1, SNORA16A, SNORD49B, SNORD55, SNORD99, SNRNP200,
SNRNP70, SNRPG, SNTA1, SNTB2, SNU13, SNW1, SNX1, SNX10, SNX13, SNX29, SNX5, SOAT1, SOD1, SORD, SOWAHB, SOX2, SP3, SP5, SPA17, SPATA16, SPECC1, SPG11, SPOCK2, SPP1, SPRED2,
SPRY4, SPRYD4, SPSB3, SPTAN1, SQOR, SRCIN1, SRM, SRP14, SRP9, SRRM1, SRRM2, SRSF1, SRSF3, SRXN1, SSB, SSBP4, STAG2, STAG3, STAM, STAP2, STARD3NL, STARD6, STBD1, STC1, STEAP1,
STIM2, STIP1, STK11IP, STK25, STK32B, STK38L, STN1, STPG1, STRAP, STT3B, STX11, STX16, STX3, SUCO, SUMO1, SUZ12, SWSAP1, SYDE1, SYNGR4, SYT17, TACO1, TAF1, TAF13, TAF1D, TAF5,
TAF6, TAF6L, TAFA2, TAGLN2, TANGO6, TANK, TAOK3, TARBP2, TBC1D10B, TBC1D19, TBC1D23, TBCB, TBX15, TBX3, TCEA2, TCEA3, TCF12, TCF3, TCF7, TCF7L2, TCOF1, TDRD3, TEK, TENM3, TENT2,
TERC, TERF2, TERF2IP, TEX14, TEX2, TEX30, TEX9, TFAM, TFAP4, TFE3, TFG, TFPT, TFRC, THAP11, THEMIS2, THNSL2, THOC3, TICAM1, TIMM10, TIMM13, TIMM9, TIMP4, TJAP1, TJP1, TJP2,
TLCD4, TLE2, TLE3, TLE4, TLL1, TLN1, TM7SF3, TM9SF4, TMCC2, TMED9, TMEM100, TMEM102, TMEM106A, TMEM143, TMEM164, TMEM18, TMEM186, TMEM218, TMEM221, TMEM242, TMEM248, TMEM258, TMEM33, TMEM45A, TMEM47,
TMEM63B, TMEM67, TMEM82, TMEM97, TMSB4X, TMX3, TNC, TNFAIP8, TNFRSF21, TNPO2, TNPO3, TNRC18, TNRC6A, TOB2, TOMM20, TOMM22, TONSL, TOPBP1, TOR1AIP1, TOR1AIP2, TOX, TPBG, TPK1, TPP2, TPX2,
TRA2B, TRAFD1, TRAM1, TRAM2, TRAP1, TRAPPC4, TRAPPC5, TRERF1, TRIAP1, TRIB2, TRIM23, TRIM35, TRIM36, TRIM37, TRIM67, TRIM71, TRIM8, TRIP12, TRMT10A, TRMT61B, TRPA1, TRPC2, TRPS1, TRPV2, TRUB2,
TSC22D4, TSEN54, TSLIG3C, TSN, TSPAN11, TSPAN12, TSPAN17, TSPAN31, TSPO2, TTBK1, TTC19, TTC27, TTC28, TTC3, TTC8, TTC9C, TTLL6, TTYH2, TUBA1A, TUBD1, TUFT1, TUT7, TVP23B, TXLNA, TXNDC12,
TXNDC15, TXNDC8, TXNL1, TXNL4B, TYRO3, TYW1, TYW3, U2AF1L4, UBA1, UBA5, UBA52, UBALD1, UBAP2L, UBE2E3, UBE2F, UBE2I, UBLCP1, UBR2, UBR7, UBTF, UBXN4, UCK1, UCKL1, UMPS, UNG,
UQCC1, UQCRQ, URM1, USB1, USF2, USP1, USP13, USP15, USP32, USP36, UST, UTP14A, UTP20, UTP25, VCAM1, VEGFD, VGLL4, VHL, VMA22, VMP1, VPS26C, VPS29, VPS36, VPS37B, VPS39,
VPS4A, VPS51, WDFY2, WDFY3, WDR1, WDR37, WDR45, WDR5B, WDR6, WDR74, WDR75, WEE1, WFS1, WIF1, WIPF1, WIPF2, WNT3A, WRAP53, WTAP, WWP1, WWP2, XIAP, XIST, XPNPEP2, XRCC6,
YARS1, YBEY, YBX3, YDJC, YWHAG, YY2, ZBTB1, ZBTB24, ZBTB25, ZBTB40, ZBTB43, ZBTB45, ZC3H12C, ZC3H14, ZC3H3, ZC3H6, ZC3HAV1, ZC3HC1, ZCCHC13, ZCCHC8, ZDHHC17, ZDHHC8, ZFAND2B, ZFAT, ZFHX2,
ZFP30, ZFP91, ZFPL1, ZFX, ZFYVE27, ZHX2, ZKSCAN3, ZKSCAN8, ZMAT1, ZMAT2, ZMIZ2, ZMYM5, ZMYM6, ZMYND11, ZNF106, ZNF235, ZNHIT3, ZSCAN10, ZSWIM7, ZW10
